HDAC2 (histone deacetylase 2)
Homo sapiens, TransmiR v3, ChIP-seq

Level 1: binding at a predicted promoter (341):
hsa-let-7a-1, hsa-let-7c, hsa-let-7d, hsa-let-7f-1, hsa-mir-101-2, hsa-mir-10392, hsa-mir-10393, hsa-mir-10396a, hsa-mir-10396b, hsa-mir-10401, hsa-mir-10522, hsa-mir-10523, hsa-mir-107, hsa-mir-10a, hsa-mir-11399, hsa-mir-11401, hsa-mir-1179, hsa-mir-1183, hsa-mir-1184-1, hsa-mir-1185-1, hsa-mir-1185-2, hsa-mir-1199, hsa-mir-1205, hsa-mir-1206, hsa-mir-1207,
hsa-mir-1208, hsa-mir-12114, hsa-mir-12118, hsa-mir-12119, hsa-mir-12121, hsa-mir-12122, hsa-mir-12125, hsa-mir-12128, hsa-mir-12130, hsa-mir-12136, hsa-mir-1225, hsa-mir-1234, hsa-mir-1237, hsa-mir-1243, hsa-mir-1250, hsa-mir-1252, hsa-mir-125b-2, hsa-mir-1263, hsa-mir-1271, hsa-mir-1284, hsa-mir-1301, hsa-mir-1302-1, hsa-mir-1302-10, hsa-mir-1302-3, hsa-mir-132,
hsa-mir-137, hsa-mir-141, hsa-mir-144, hsa-mir-1469, hsa-mir-146b, hsa-mir-153-2, hsa-mir-1538, hsa-mir-181a-1, hsa-mir-181b-1, hsa-mir-1843, hsa-mir-188, hsa-mir-190a, hsa-mir-192, hsa-mir-194-2, hsa-mir-196a-2, hsa-mir-1972-1, hsa-mir-1976, hsa-mir-198, hsa-mir-200c, hsa-mir-203b, hsa-mir-2054, hsa-mir-212, hsa-mir-219a-1, hsa-mir-219a-2, hsa-mir-2467,
hsa-mir-2681, hsa-mir-2682, hsa-mir-26b, hsa-mir-2861, hsa-mir-300, hsa-mir-3124, hsa-mir-3133, hsa-mir-3134, hsa-mir-3145, hsa-mir-3148, hsa-mir-3150b, hsa-mir-3151, hsa-mir-3159, hsa-mir-3178, hsa-mir-3179-1, hsa-mir-3179-2, hsa-mir-3179-3, hsa-mir-3179-4, hsa-mir-3180-1, hsa-mir-3180-2, hsa-mir-3180-3, hsa-mir-3180-4, hsa-mir-3180-5, hsa-mir-3185, hsa-mir-3186,
hsa-mir-3188, hsa-mir-3193, hsa-mir-3198-1, hsa-mir-3199-1, hsa-mir-32, hsa-mir-320b-1, hsa-mir-338, hsa-mir-33b, hsa-mir-362, hsa-mir-3648-1, hsa-mir-3648-2, hsa-mir-3667, hsa-mir-3675, hsa-mir-3678, hsa-mir-3679, hsa-mir-3680-2, hsa-mir-3681, hsa-mir-3686, hsa-mir-3691, hsa-mir-376a-1, hsa-mir-376a-2, hsa-mir-376b, hsa-mir-376c, hsa-mir-378a, hsa-mir-378d-2,
hsa-mir-378h, hsa-mir-381, hsa-mir-3908, hsa-mir-3912, hsa-mir-3913-1, hsa-mir-3913-2, hsa-mir-3919, hsa-mir-3921, hsa-mir-3925, hsa-mir-3934, hsa-mir-3960, hsa-mir-3972, hsa-mir-422a, hsa-mir-4252, hsa-mir-4257, hsa-mir-4259, hsa-mir-4287, hsa-mir-4289, hsa-mir-4304, hsa-mir-4314, hsa-mir-4420, hsa-mir-4429, hsa-mir-4437, hsa-mir-4440, hsa-mir-4441,
hsa-mir-4465, hsa-mir-4468, hsa-mir-4477a, hsa-mir-4484, hsa-mir-4489, hsa-mir-4503, hsa-mir-4505, hsa-mir-4513, hsa-mir-4516, hsa-mir-451a, hsa-mir-4521, hsa-mir-4526, hsa-mir-4530, hsa-mir-4531, hsa-mir-455, hsa-mir-4632, hsa-mir-4638, hsa-mir-4645, hsa-mir-4648, hsa-mir-4659b, hsa-mir-4660, hsa-mir-4666b, hsa-mir-4667, hsa-mir-4669, hsa-mir-4671,
hsa-mir-4674, hsa-mir-4678, hsa-mir-4680, hsa-mir-4681, hsa-mir-4696, hsa-mir-4705, hsa-mir-4706, hsa-mir-4708, hsa-mir-4714, hsa-mir-4726, hsa-mir-4731, hsa-mir-4732, hsa-mir-4734, hsa-mir-4736, hsa-mir-4737, hsa-mir-4746, hsa-mir-4751, hsa-mir-4759, hsa-mir-4761, hsa-mir-4762, hsa-mir-4772, hsa-mir-4778, hsa-mir-4784, hsa-mir-4793, hsa-mir-4796,
hsa-mir-4802, hsa-mir-486-1, hsa-mir-487b, hsa-mir-489, hsa-mir-492, hsa-mir-4999, hsa-mir-5002, hsa-mir-5004, hsa-mir-500a, hsa-mir-500b, hsa-mir-501, hsa-mir-502, hsa-mir-508, hsa-mir-5087, hsa-mir-5088, hsa-mir-5093, hsa-mir-5187, hsa-mir-5188, hsa-mir-5190, hsa-mir-5194, hsa-mir-532, hsa-mir-539, hsa-mir-544a, hsa-mir-548aa-2, hsa-mir-548ac,
hsa-mir-548ag-2, hsa-mir-548ap, hsa-mir-548aw, hsa-mir-548ax, hsa-mir-548c, hsa-mir-548e, hsa-mir-548h-5, hsa-mir-548o, hsa-mir-548v, hsa-mir-548z, hsa-mir-551b, hsa-mir-5571, hsa-mir-5584, hsa-mir-561, hsa-mir-563, hsa-mir-564, hsa-mir-568, hsa-mir-5684, hsa-mir-5690, hsa-mir-5692c-2, hsa-mir-5696, hsa-mir-5698, hsa-mir-5700, hsa-mir-5704, hsa-mir-5707,
hsa-mir-582, hsa-mir-595, hsa-mir-606, hsa-mir-6073, hsa-mir-608, hsa-mir-6080, hsa-mir-6083, hsa-mir-6132, hsa-mir-615, hsa-mir-617, hsa-mir-618, hsa-mir-619, hsa-mir-626, hsa-mir-629, hsa-mir-635, hsa-mir-636, hsa-mir-639, hsa-mir-648, hsa-mir-650, hsa-mir-6501, hsa-mir-6504, hsa-mir-6511a-2, hsa-mir-6513, hsa-mir-653, hsa-mir-654,
hsa-mir-655, hsa-mir-657, hsa-mir-659, hsa-mir-660, hsa-mir-661, hsa-mir-663a, hsa-mir-671, hsa-mir-6724-1, hsa-mir-6724-2, hsa-mir-6724-3, hsa-mir-6724-4, hsa-mir-6730, hsa-mir-6736, hsa-mir-6738, hsa-mir-6740, hsa-mir-6741, hsa-mir-6744, hsa-mir-6745, hsa-mir-6752, hsa-mir-6753, hsa-mir-6754, hsa-mir-6770-2, hsa-mir-6773, hsa-mir-6775, hsa-mir-6777,
hsa-mir-6779, hsa-mir-6782, hsa-mir-6787, hsa-mir-6799, hsa-mir-6800, hsa-mir-6829, hsa-mir-6842, hsa-mir-6859-1, hsa-mir-6859-2, hsa-mir-6859-4, hsa-mir-6860, hsa-mir-6863, hsa-mir-6868, hsa-mir-6880, hsa-mir-7-2, hsa-mir-7-3, hsa-mir-711, hsa-mir-7112, hsa-mir-7159, hsa-mir-7161, hsa-mir-759, hsa-mir-760, hsa-mir-7844, hsa-mir-7846, hsa-mir-7849,
hsa-mir-7854, hsa-mir-7973-1, hsa-mir-7973-2, hsa-mir-7978, hsa-mir-8065, hsa-mir-8075, hsa-mir-8082, hsa-mir-8083, hsa-mir-8089, hsa-mir-885, hsa-mir-889, hsa-mir-9-3, hsa-mir-9718, hsa-mir-9898, hsa-mir-9986, hsa-mir-99a

Level 2: binding at a promoter supported by high-throughput data (405):
hsa-let-7e, hsa-let-7i, hsa-mir-103a-1, hsa-mir-103a-2, hsa-mir-106b, hsa-mir-1178, hsa-mir-1180, hsa-mir-1200, hsa-mir-1204, hsa-mir-1227, hsa-mir-1229, hsa-mir-1236, hsa-mir-1238, hsa-mir-1248, hsa-mir-1253, hsa-mir-125a, hsa-mir-126, hsa-mir-1268b, hsa-mir-1273d, hsa-mir-1278, hsa-mir-1285-1, hsa-mir-1287, hsa-mir-1288, hsa-mir-1289-1, hsa-mir-1291,
hsa-mir-1292, hsa-mir-1293, hsa-mir-1302-5, hsa-mir-1303, hsa-mir-1304, hsa-mir-1306, hsa-mir-1307, hsa-mir-130b, hsa-mir-1322, hsa-mir-1343, hsa-mir-146a, hsa-mir-148b, hsa-mir-149, hsa-mir-151a, hsa-mir-1537, hsa-mir-1539, hsa-mir-15a, hsa-mir-15b, hsa-mir-16-1, hsa-mir-16-2, hsa-mir-17, hsa-mir-182, hsa-mir-1825, hsa-mir-183, hsa-mir-18a,
hsa-mir-1908, hsa-mir-1909, hsa-mir-1914, hsa-mir-193a, hsa-mir-194-1, hsa-mir-196a-1, hsa-mir-199a-2, hsa-mir-19a, hsa-mir-19b-1, hsa-mir-203a, hsa-mir-20a, hsa-mir-21, hsa-mir-210, hsa-mir-2110, hsa-mir-214, hsa-mir-215, hsa-mir-2276, hsa-mir-2277, hsa-mir-25, hsa-mir-28, hsa-mir-2909, hsa-mir-29b-2, hsa-mir-29c, hsa-mir-301a, hsa-mir-301b,
hsa-mir-3064, hsa-mir-30b, hsa-mir-30c-1, hsa-mir-30d, hsa-mir-30e, hsa-mir-3115, hsa-mir-3121, hsa-mir-3122, hsa-mir-3126, hsa-mir-3127, hsa-mir-3128, hsa-mir-3130-2, hsa-mir-3132, hsa-mir-3135a, hsa-mir-3137, hsa-mir-3138, hsa-mir-3140, hsa-mir-3142, hsa-mir-3146, hsa-mir-3150a, hsa-mir-3153, hsa-mir-3157, hsa-mir-3158-1, hsa-mir-3160-1, hsa-mir-3162,
hsa-mir-3163, hsa-mir-3165, hsa-mir-3176, hsa-mir-3177, hsa-mir-3192, hsa-mir-3199-2, hsa-mir-320a, hsa-mir-320b-2, hsa-mir-326, hsa-mir-339, hsa-mir-33a, hsa-mir-340, hsa-mir-3605, hsa-mir-3609, hsa-mir-361, hsa-mir-3613, hsa-mir-3618, hsa-mir-3621, hsa-mir-3651, hsa-mir-3652, hsa-mir-3653, hsa-mir-3654, hsa-mir-3655, hsa-mir-365b, hsa-mir-3662,
hsa-mir-3677, hsa-mir-3680-1, hsa-mir-3692, hsa-mir-375, hsa-mir-3909, hsa-mir-3916, hsa-mir-3917, hsa-mir-3922, hsa-mir-3939, hsa-mir-3940, hsa-mir-3942, hsa-mir-3944, hsa-mir-3945, hsa-mir-3973, hsa-mir-4258, hsa-mir-4263, hsa-mir-4295, hsa-mir-4296, hsa-mir-4315-1, hsa-mir-4315-2, hsa-mir-4326, hsa-mir-4329, hsa-mir-4436b-1, hsa-mir-4438, hsa-mir-4448,
hsa-mir-4451, hsa-mir-4453, hsa-mir-4457, hsa-mir-4458, hsa-mir-4467, hsa-mir-4470, hsa-mir-4485, hsa-mir-4498, hsa-mir-4506, hsa-mir-4511, hsa-mir-4512, hsa-mir-4515, hsa-mir-4517, hsa-mir-4519, hsa-mir-4525, hsa-mir-454, hsa-mir-4633, hsa-mir-4639, hsa-mir-4641, hsa-mir-4642, hsa-mir-4644, hsa-mir-4646, hsa-mir-4647, hsa-mir-4651, hsa-mir-4653,
hsa-mir-4657, hsa-mir-4658, hsa-mir-4663, hsa-mir-4665, hsa-mir-4666a, hsa-mir-4668, hsa-mir-4672, hsa-mir-4673, hsa-mir-4677, hsa-mir-4687, hsa-mir-4688, hsa-mir-4690, hsa-mir-4691, hsa-mir-4720, hsa-mir-4721, hsa-mir-4722, hsa-mir-4723, hsa-mir-4725, hsa-mir-4727, hsa-mir-4728, hsa-mir-4730, hsa-mir-4738, hsa-mir-4742, hsa-mir-4744, hsa-mir-4747,
hsa-mir-4748, hsa-mir-4755, hsa-mir-4756, hsa-mir-4765, hsa-mir-4766, hsa-mir-4769, hsa-mir-4774, hsa-mir-4775, hsa-mir-4777, hsa-mir-4781, hsa-mir-4782, hsa-mir-4786, hsa-mir-4797, hsa-mir-491, hsa-mir-499a, hsa-mir-5000, hsa-mir-5001, hsa-mir-5009, hsa-mir-5047, hsa-mir-5089, hsa-mir-5090, hsa-mir-5091, hsa-mir-5094, hsa-mir-5096, hsa-mir-5192,
hsa-mir-544b, hsa-mir-548a-3, hsa-mir-548ar, hsa-mir-548d-1, hsa-mir-548j, hsa-mir-548n, hsa-mir-548o-2, hsa-mir-548s, hsa-mir-548u, hsa-mir-550a-1, hsa-mir-550a-2, hsa-mir-550a-3, hsa-mir-551a, hsa-mir-554, hsa-mir-558, hsa-mir-5581, hsa-mir-5585, hsa-mir-5587, hsa-mir-5588, hsa-mir-562, hsa-mir-5687, hsa-mir-569, hsa-mir-5692b, hsa-mir-5695, hsa-mir-5697,
hsa-mir-5706, hsa-mir-576, hsa-mir-586, hsa-mir-588, hsa-mir-589, hsa-mir-590, hsa-mir-591, hsa-mir-592, hsa-mir-593, hsa-mir-601, hsa-mir-6070, hsa-mir-611, hsa-mir-6125, hsa-mir-613, hsa-mir-621, hsa-mir-624, hsa-mir-625, hsa-mir-628, hsa-mir-638, hsa-mir-640, hsa-mir-641, hsa-mir-647, hsa-mir-6505, hsa-mir-6508, hsa-mir-6509,
hsa-mir-6511a-1, hsa-mir-6511b-1, hsa-mir-6511b-2, hsa-mir-6512, hsa-mir-6514, hsa-mir-6515, hsa-mir-6516, hsa-mir-658, hsa-mir-664a, hsa-mir-6727, hsa-mir-6728, hsa-mir-6729, hsa-mir-6733, hsa-mir-6735, hsa-mir-6742, hsa-mir-6749, hsa-mir-6750, hsa-mir-6758, hsa-mir-6759, hsa-mir-6760, hsa-mir-6761, hsa-mir-6762, hsa-mir-6766, hsa-mir-6768, hsa-mir-6769a,
hsa-mir-6770-1, hsa-mir-6770-3, hsa-mir-6772, hsa-mir-6776, hsa-mir-6778, hsa-mir-6780a, hsa-mir-6780b, hsa-mir-6781, hsa-mir-6783, hsa-mir-6786, hsa-mir-6789, hsa-mir-6790, hsa-mir-6791, hsa-mir-6793, hsa-mir-6797, hsa-mir-6798, hsa-mir-6801, hsa-mir-6802, hsa-mir-6803, hsa-mir-6804, hsa-mir-6806, hsa-mir-6807, hsa-mir-6809, hsa-mir-6810, hsa-mir-6812,
hsa-mir-6816, hsa-mir-6817, hsa-mir-6825, hsa-mir-6826, hsa-mir-6827, hsa-mir-6831, hsa-mir-6832, hsa-mir-6834, hsa-mir-6835, hsa-mir-6836, hsa-mir-6837, hsa-mir-6838, hsa-mir-6839, hsa-mir-6840, hsa-mir-6844, hsa-mir-6845, hsa-mir-6848, hsa-mir-6849, hsa-mir-6851, hsa-mir-6852, hsa-mir-6853, hsa-mir-6854, hsa-mir-6859-3, hsa-mir-6862-1, hsa-mir-6862-2,
hsa-mir-6864, hsa-mir-6865, hsa-mir-6866, hsa-mir-6869, hsa-mir-6871, hsa-mir-6873, hsa-mir-6875, hsa-mir-6877, hsa-mir-6878, hsa-mir-6879, hsa-mir-6881, hsa-mir-6882, hsa-mir-6884, hsa-mir-6885, hsa-mir-6886, hsa-mir-6889, hsa-mir-6892, hsa-mir-6893, hsa-mir-7107, hsa-mir-7109, hsa-mir-7110, hsa-mir-7111, hsa-mir-7113, hsa-mir-7150, hsa-mir-762,
hsa-mir-765, hsa-mir-769, hsa-mir-7705, hsa-mir-7706, hsa-mir-7848, hsa-mir-7851, hsa-mir-7856, hsa-mir-7974, hsa-mir-7976, hsa-mir-8072, hsa-mir-8077, hsa-mir-877, hsa-mir-922, hsa-mir-92a-1, hsa-mir-92b, hsa-mir-93, hsa-mir-933, hsa-mir-937, hsa-mir-939, hsa-mir-940, hsa-mir-941-1, hsa-mir-941-2, hsa-mir-941-3, hsa-mir-941-4, hsa-mir-941-5,
hsa-mir-942, hsa-mir-943, hsa-mir-95, hsa-mir-96, hsa-mir-99b
